Langat virus (strain TP21): curated Gene Ontology annotations
Source: UniProt-GOA
Evidence codes: IDA direct assay; ISS sequence or structural similarity

extracellular region (cellular component, GO:0005576)
- P29837 (Genome polyprotein): located in, ISS

host cell cytoplasm (cellular component, GO:0030430)
- P29837: located in, ISS

host cell endoplasmic reticulum membrane (cellular component, GO:0044167)
- P29837: located in, ISS

host cell nucleus (cellular component, GO:0042025)
- P29837: located in, ISS

virion membrane (cellular component, GO:0055036)
- P29837: located in, ISS

symbiont-mediated suppression of host JAK-STAT cascade via inhibition of JAK1 activity (biological process, GO:0039576)
- P29837: involved in, IDA PMID:16188985

symbiont-mediated suppression of host JAK-STAT cascade via inhibition of STAT1 activity (biological process, GO:0039563)
- P29837: involved in, IDA PMID:16188985

symbiont-mediated suppression of host JAK-STAT cascade via inhibition of host TYK2 activity (biological process, GO:0039574)
- P29837: involved in, IDA PMID:16188985

ATP hydrolysis activity (molecular function, GO:0016887)
- P29837: enables, ISS

ribonucleoside triphosphate phosphatase activity (molecular function, GO:0017111)
- P29837: enables, ISS
